Set: primary ciliary dyskinesia
Organism: Homo sapiens
Source: Harmonizome dataset DISEASES Text-mining Gene-Disease Association Evidence Scores
Set type: disease
Association: gene-disease associations from automated text-mining of biomedical literature
Measurement: association by text-mining
An autosomal recessive genetic disease that causes a defect in the action of the cilia lining the respiratory tract (lower and upper, sinuses, Eustachian tube, middle ear) and fallopian tube. (Human Disease Ontology, DOID_9562)

Genes (97):
- DNAH5 (dynein axonemal heavy chain 5)
- DNAI1 (dynein axonemal intermediate chain 1)
- DNAH11 (dynein axonemal heavy chain 11)
- DNAH9 (dynein axonemal heavy chain 9)
- CCDC39 (coiled-coil domain 39 molecular ruler complex subunit)
- DNAI2 (dynein axonemal intermediate chain 2)
- RSPH4A (radial spoke head component 4A)
- ODAD1 (outer dynein arm docking complex subunit 1)
- RSPH9 (radial spoke head component 9)
- NME8 (NME/NM23 family member 8)
- DNAAF11 (dynein axonemal assembly factor 11)
- DNAAF2 (dynein axonemal assembly factor 2)
- DRC2 (dynein regulatory complex subunit 2)
- CCDC40 (coiled-coil domain 40 molecular ruler complex subunit)
- DNAAF1 (dynein axonemal assembly factor 1)
- DNAH14 (dynein axonemal heavy chain 14)
- DNAH12 (dynein axonemal heavy chain 12)
- DNAAF5 (dynein axonemal assembly factor 5)
- ODAD2 (outer dynein arm docking complex subunit 2)
- RSPH1 (radial spoke head component 1)
- SPEF2 (sperm flagellar and cilia associated 2)
- DNAAF19 (dynein axonemal assembly factor 19)
- CFAP97 (cilia and flagella associated protein 97)
- DNAH7 (dynein axonemal heavy chain 7)
- DPCD (deleted in primary ciliary dyskinesia homolog (mouse))
- DYNC1H1 (dynein cytoplasmic 1 heavy chain 1)
- AK7 (adenylate kinase 7)
- TXNDC2 (thioredoxin domain containing 2)
- FOXJ1 (forkhead box J1)
- DNAH1 (dynein axonemal heavy chain 1)
- DNALI1 (dynein axonemal light intermediate chain 1)
- DNAL1 (dynein axonemal light chain 1)
- CFAP161 (cilia and flagella associated protein 161)
- TEKT2 (tektin 2)
- NME7 (NME/NM23 family member 7)
- RPGR (retinitis pigmentosa GTPase regulator)
- C1D (C1D nuclear receptor corepressor)
- ODAD3 (outer dynein arm docking complex subunit 3)
- SERPINE2 (serpin family E member 2)
- DYNLT2 (dynein light chain Tctex-type 2)
- SPEM1 (spermatid maturation 1)
- CNTROB (centrobin, centriole duplication and spindle assembly protein)
- GALNT11 (polypeptide N-acetylgalactosaminyltransferase 11)
- TTLL1 (TTL family tubulin polyglutamylase complex subunit L1)
- SPAG6 (sperm associated antigen 6)
- DRC4 (dynein regulatory complex subunit 4)
- RSPH6A (radial spoke head 6 homolog A)
- DPY19L2 (dpy-19 like 2)
- STK36 (serine/threonine kinase 36)
- SPAG17 (sperm associated antigen 17)
- PKD1L1 (polycystin 1 like 1, transient receptor potential channel interacting)
- RFX3 (regulatory factor X3)
- GALNT16 (polypeptide N-acetylgalactosaminyltransferase 16)
- CCNO (cyclin O)
- HOOK1 (hook microtubule tethering protein 1)
- ZMYND10 (zinc finger MYND-type containing 10)
- ODF1 (outer dense fiber of sperm tails 1)
- SPAG16 (sperm associated antigen 16)
- AKAP3 (A-kinase anchoring protein 3)
- AKAP4 (A-kinase anchoring protein 4)
- RFX1 (regulatory factor X1)
- TTL (tubulin tyrosine ligase)
- HYDIN (HYDIN axonemal central pair apparatus protein)
- KIF27 (kinesin family member 27)
- DYNC2H1 (dynein cytoplasmic 2 heavy chain 1)
- DNASE1 (deoxyribonuclease 1)
- OAZ3 (ornithine decarboxylase antizyme 3)
- SPAG1 (sperm associated antigen 1)
- GBA2 (glucosylceramidase beta 2)
- PACRG (parkin coregulated)
- RUVBL2 (RuvB like AAA ATPase 2)
- ENTPD2 (ectonucleoside triphosphate diphosphohydrolase 2)
- CFTR (CF transmembrane conductance regulator)
- CILK1 (ciliogenesis associated kinase 1)
- CDON (cell adhesion associated, oncogene regulated)
- PRM1 (protamine 1)
- CRNN (cornulin)
- DNAAF4 (dynein axonemal assembly factor 4)
- COA8 (cytochrome c oxidase assembly factor 8)
- KIF3A (kinesin family member 3A)
- NME2 (NME/NM23 nucleoside diphosphate kinase 2)
- POLL (DNA polymerase lambda)
- NME4 (NME/NM23 nucleoside diphosphate kinase 4)
- NME3 (NME/NM23 nucleoside diphosphate kinase 3)
- MKKS (MKKS centrosomal shuttling protein)
- RPGRIP1 (RPGR interacting protein 1)
- KCNN4 (potassium calcium-activated channel subfamily N member 4)
- NME1 (NME/NM23 nucleoside diphosphate kinase 1)
- CEACAM8 (CEA cell adhesion molecule 8)
- SLC6A1 (solute carrier family 6 member 1)
- TXN (thioredoxin)
- PRSS21 (serine protease 21)
- DNAJB1 (DnaJ heat shock protein family (Hsp40) member B1)
- NME1-NME2 (NME1-NME2 readthrough)
- HJV (hemojuvelin BMP co-receptor)
- ADO (2-aminoethanethiol dioxygenase)
- CREM (cAMP responsive element modulator)
